Organism: Homo sapiens
Source: Enrichr library Virus-Host PPI P-HIPSTer 2020
Set type: human proteins that interact, or are predicted to interact, with a virus or viral protein
Resource: http://phipster.org/

Genes (12):
BAG3, BRCA1, EGFR, ELAVL1, GRB2, PFAS, SUMO2, YWHAB, YWHAE, YWHAG, YWHAQ, YWHAZ

Gene list: Barmah Forest virus nsP2
